Gene list: striated muscle myosin thick filament (GO:0005863)
Species: Caenorhabditis elegans
Database: WormEnrichr library GO Cellular Component AutoRIF Predicted zscore
Set type: genes predicted for the term from their co-expression with genes already linked to it

Genes (200):
ace-2, act-5, acy-3, adt-2, alp-1, ampd-1, asb-2, atgp-1, atn-1, bam-2, bar-1, C14A4.12, C14H10.3, C18B2.5, C34F6.10, C46G7.2, C51E3.9, camt-1, catp-7, ccch-1, ceh-18, clik-2, cor-1, cpna-1, cpna-2,
csq-1, ctsa-2, D2092.4, deb-1, dec-7, dim-1, dlk-1, dnbp-1, dpf-1, dsc-4, dyc-1, egl-13, egl-15, egl-19, egl-44, egl-8, emb-9, eps-8, exc-5, F07A11.4, F09B12.3, F13D2.1, F21C10.7, F22E12.1, F32B5.7,
F35A5.1, F35H10.10, F36G3.1, F40A3.6, F42C5.9, F43B10.1, F44B9.2, F49E2.2, F49E2.5, F54D1.6, fbl-1, fbxl-4, fig-1, fln-2, frm-3, fut-8, gas-1, gei-1, glt-1, gon-1, got-1.2, gyg-1, haf-4, haf-9, hif-1,
him-4, hir-1, hum-5, ifa-1, ifb-1, ifb-2, ifc-2, ifd-1, ifo-1, ifp-1, inx-1, itx-1, jph-1, K09A9.6, kcc-2, ketn-1, kin-1, kin-2, kin-29, kin-36, klp-4, kola-1, kvs-5, lec-3, let-805,
lev-10, lev-11, lim-9, mans-2, maph-1.1, mca-2, mct-4, mlc-1, mrp-1, mup-2, mup-4, mxt-1, myo-1, myo-2, myo-3, ncx-1, ncx-2, nep-17, nep-2, nep-22, nhl-1, nkb-3, nrfl-1, oac-46, pat-12,
pat-2, pat-4, pcp-3, pept-1, pes-7, plc-1, pqn-35, prdh-1, ptc-3, ptp-1, ptr-14, R07E3.1, R09H10.5, rga-5, rig-6, rskn-2, saeg-1, sdha-1, sem-4, set-30, sfxn-5, sma-5, snf-3, soc-2, sorb-1,
spv-1, srlf-32, T12D8.9, T13H5.1, T19D12.1, T21B6.3, T23E7.2, T23F2.2, tag-343, tax-6, test-1, tmem-24, tni-4, tns-1, tnt-3, tpa-1, trak-1, tric-1B.1, twk-8, ucr-2.2, uig-1, unc-13, unc-15, unc-36, unc-43,
unc-49, unc-52, unc-68, unc-82, unc-83, unc-89, unc-96, vab-19, vha-11, vha-12, vha-15, vha-16, vha-20, vha-5, W05F2.4, wdr-62, Y43E12A.2, Y43F8B.1, Y45F10B.13, Y54F10AM.8, ZC190.4, zig-12, zipt-13, ZK1321.4, zyx-1
